Organism: Homo sapiens
Source: ChEA3 tissue library, heart
Content: genes co-expressed with the factor in samples of this tissue

Co-expressed genes (300):
H2BC9, ZNF681, N4BP2, H1-3, ZNF737, ZNF551, ZNF678, ZGRF1, MIS18BP1, ZNF107, FLVCR1, ZNF286A, RP11-313J2.1, MIB1, MPHOSPH9, ZNF254, ZNF138, SMAD2, ZSCAN12, ZNF43, H2AC7, ZNF451, EIF4B, CCDC138, ARID2,
PALS2, GSTCD, RLF, XRCC2, MAGI3, RP11-255H23.2, DNA2, ETNK1, ZNF521, FZD3, MSH6, SLC5A3, LRP6, SUV39H2, ZNF519, ZNF141, ZNF268, FAM169A, ZFP82, ZNF124, HAUS6, NUP205, CENPC, ZNF644, ESCO1,
GMPS, RFX3, BRIP1, PRR14L, SMARCAD1, ZNF714, ZRANB3, ESCO2, NUP155, KIF14, SOX11, INTS2, PLLP, KLHL23, ZNF426, ZNF121, ZMYM1, ICE2, BAG4, ANAPC1, ZNF660, ZBTB8B, MMP16, CEP162, MIER3,
KIF20B, PLCG2, CDKAL1, APAF1, EPHA4, SELENOI, SLC60A2, ASPM, CCDC88A, TP53BP1, PANK3, HELLS, MTF2, RAD54B, ZNF708, BMPR1A, POMK, GPATCH2, ZNF627, TOPBP1, NDC1, CENPK, RNF138, H3C4, WDR76,
PTBP2, NUDT21, REST, VMA21, ERCC6L2, ATAD2B, RBM12, MRPL42, CNTLN, JMJD1C, TET1, ZNF730, ZBTB34, ANGEL2, H1-2, ZBTB10, ZNF732, H4C6, WNK3, CEP192, ZNF780A, H3C11, WDR35, PPAT, DYNC2H1,
ZNF792, ZNF606, PIK3C3, ZNF28, CENPE, MEX3C, ADGRV1, PARD6B, RAPGEF6, SP4, DENND4C, SMAD5, LIN54, ARL5B, PDS5B, QSER1, ZNF214, CTD-2561J22.2, TBC1D32, RANBP2, ZNF788P, TMPO, ZFP14, TPR, FANCD2,
RIMBP3C, CNTRL, TTK, H2AC21, BDP1, SCML2, ITPRIPL1, MBTD1, PRKDC, CCNT2, SKIL, CNTNAP2, COL25A1, ZMYM4, ASXL3, ZNF721, FANCB, BIRC6, CXADR, ZNF33B, ZNF445, ZNF518B, ZNF543, ZNF776, STRBP,
GPSM2, RANBP17, FAM135A, ZIK1, UTP20, ZNF85, KIAA1586, TAF1B, ZNF525, H3C12, E2F5, GXYLT1, TRIM36, MSANTD3-TMEFF1, MCM8, ZNF616, ARHGAP11A, SPICE1, ZDBF2, H2BC14, ZNF430, ZNF614, ZSCAN29, NCAPG, ZKSCAN3,
POFUT3, PTPRZ1, MLH3, MSH2, RP11-382A20.3, FANCI, ZNF207, PYGO1, IREB2, MMS22L, USP6NL, CEP152, TCF20, CLCN5, THUMPD1, ZFP62, HACE1, KRABD5, DBF4, RAD54L2, ZNF557, ZNF625, NUP160, ZNF836, TUT4,
LGR4, USP1, TTF2, MAPK8, FAM111B, NUP58, ZNF595, AGO1, CHD6, DSC2, PXYLP1, LGR5, ZNF195, ZNF92, GEN1, SHISA9, CEP350, MID1, MDN1, TNKS, LIFR, DENND11, CKAP5, TMEM33, SENP5,
CHD8, PMS1, ZNF431, SPATA7, ECT2, PLCH1, ZNF594, POU2F1, NRIP1, ATF7IP, U2SURP, RTKN2, ZBTB3, TFAM, ZNF250, EXOSC2, RALGPS2, DEPDC1, ZNF480, LIN7C, THOC1, PUS7L, RBM26, ITGB3BP, CHEK1,
SLX4IP, FUBP1, RPGRIP1L, AASDH, ZNF443, ARFGEF1, SUDS3, CCDC14, CEP290, ZNF669, ZNF460, SLF1, TGFBR1, BTBD7, CENPI, TPP2, AKAP5, RBM27, S100PBP, WDFY3, DEK, ZBTB8A, FAR2P3, PWWP2A, FIRRM

Transcription factor: ZNF850 (zinc finger protein 850)
